APC/C-mediated degradation of cell cycle proteins
Homo sapiens, miEAA, miRPathDB Reactome mature

microRNAs (12):
- hsa-miR-212-3p
- hsa-miR-331-3p
- hsa-miR-653-5p
- hsa-miR-6802-5p
- hsa-miR-324-5p
- hsa-miR-186-5p
- hsa-miR-16-5p
- hsa-miR-100-5p
- hsa-miR-651-3p
- hsa-miR-92a-3p
- hsa-miR-488-3p
- hsa-miR-493-3p
